Organism: Homo sapiens
Source: DSigDB
Evidence: PubChem bioassay activity

Targets (1):
- ESR1 (estrogen receptor 1): Potency 11.2202 uM

Compound: Galoxolide
